Organism: Mus musculus
Source: Mouse Genome Informatics, Mammalian Phenotype annotations of single-gene genotypes

Genes whose perturbation gives this phenotype (15):
- Steap4 (STEAP family member 4): Steap4<tm1Dgen>/Steap4<tm1Dgen> PMID:17482547
- Samd4 (sterile alpha motif domain containing 4): Samd4<m1Btlr>/Samd4<m1Btlr> PMID:24799716
- Prlh (prolactin releasing hormone): Prlh<tm2Smln>/Prlh<tm2Smln> PMID:25176149
- Lztfl1 (leucine zipper transcription factor-like 1): Lztfl1<tm1e(KOMP)Wtsi>/Lztfl1<tm1e(KOMP)Wtsi> PMID:26216965
- Gucy2c (guanylate cyclase 2c): Gucy2c<tm1Gar>/Gucy2c<tm1Gar> PMID:21865642
- Leprot (leptin receptor overlapping transcript): Leprot<tm1.2Damj>/Leprot<tm1.2Damj> PMID:38716728
- Lepr (leptin receptor): Lepr<db-Nokl>/Lepr<db-Nokl> PMID:34390703; Lepr<db>/Lepr<db> PMID:34390703; Lepr<db>/Lepr<db-Nokl> PMID:34390703
- Pnliprp1 (pancreatic lipase related protein 1): Pnliprp1<tm1Smoc>/Pnliprp1<tm1Smoc> PMID:21115337
- Csf2 (colony stimulating factor 2 (granulocyte-macrophage)): Csf2<tm1Mlg>/Csf2<tm1Mlg> PMID:16276414
- Lpo (lactoperoxidase): Lpo<em1Zlu>/Lpo<em1Zlu> PMID:34127712
- Terf2ip (telomeric repeat binding factor 2, interacting protein): Terf2ip<tm1.2Tdl>/Terf2ip<tm1.2Tdl> PMID:23791522
- Hsd11b1 (hydroxysteroid 11-beta dehydrogenase 1): Hsd11b1<tm1a(KOMP)Wtsi>/Hsd11b1<tm1a(KOMP)Wtsi> PMID:24667799
- Insig1 (insulin induced gene 1): Insig1<tm1.1Aztc>/Insig1<tm1.1Aztc> PMID:23919961
- Pon3 (paraoxonase 3): Pon3<tm1Dmsh>/Pon3<tm1Dmsh> PMID:25477283
- Osmr (oncostatin M receptor): Osmr<tm1Mtan>/Osmr<tm1Mtan> PMID:24695736

Phenotype: increased subcutaneous adipose tissue amount
increase in amount of adipose tissue beneath the skin
Identifier: MP:0010934
Parent terms: is a abnormal subcutaneous adipose tissue amount
